Set: transferrin receptor binding
Species: Homo sapiens
Database: Harmonizome dataset GO Molecular Function Annotations 2023
Description: Interacting selectively and non-covalently with the transferrin receptor. (Gene Ontology, GO_1990459)
Link: http://amigo.geneontology.org/amigo/term/GO:1990459
Set type: molecular function
Association: gene-molecular function associations from curated gene annotations
Measurement: association by literature curation

Genes (11):
CD81, CHUK, F3, HFE, HJV, IKBKB, IKBKG, RGMA, SNX1, SNX2, SNX4
